# neoplasm of the endocrine system

Organism: Homo sapiens
Source: Harmonizome dataset GWASdb SNP-Phenotype Associations
Set type: phenotype
Association: gene-phenotype associations by manual GWAS curation
Measurement: genetic association by data aggregation from genome-wide association and other genetic association studies

A tumor (abnormal growth of tissue) of the endocrine system. (Human Phenotype Ontology, HP_0100568)

Genes (9):
FOXE1, DIRC3, NRG1, KIF16B, SLC12A2, FGF12, CDKAL1, CARD9, TMOD1

Link: http://jjwanglab.org/gwasdb/gwasdb2/gwasdb2/go_trait/HP:0100568
